hereditary spastic paraplegia 15
Danio rerio, Alliance of Genome Resources disease annotations

A hereditary spastic paraplegia that has material basis in mutation in the ZFYVE26 gene on chromosome 14q24.1.

Identifier: DOID:0110768
Synonyms: autosomal recessive spastic paraplegia 15; autosomal recessive spastic paraplegia type 15; hereditary spastic paraparesis type 15; Kjellin syndrome; recessive spastic paraplegia with retinal degeneration; spastic paraplegia 15
Parent terms: is a autosomal recessive disease; is a hereditary spastic paraplegia; is a retinal degeneration
Evidence codes: IEA electronic annotation; TAS traceable author statement

Associated genes (1):
- zfyve26 (zinc finger, FYVE domain containing 26): implicated, TAS (ge1) PMID:39503232 | implicated via orthology, IEA based on Sptz (Dme), ZFYVE26 (Hsa), Zfyve26 (Mmu)
